# TG(20:3(5Z,8Z,11Z)/o-18:0/20:3n6)

Organism: Homo sapiens
Source: Harmonizome dataset HMDB Metabolites of Enzymes
Set type: metabolite
Association: protein-metabolite associations by manual literature curation
Measurement: association by literature curation

Genes (34):
- LIPC (lipase C, hepatic type)
- APOB (apolipoprotein B)
- PLB1 (phospholipase B1)
- LPL (lipoprotein lipase)
- APOC3 (apolipoprotein C3)
- PNPLA4 (patatin like domain 4, phospholipase and triacylglycerol lipase)
- APOA4 (apolipoprotein A4)
- CD36 (CD36 molecule (CD36 blood group))
- CES1 (carboxylesterase 1)
- PNLIP (pancreatic lipase)
- MOGAT2 (monoacylglycerol O-acyltransferase 2)
- PNLIPRP1 (pancreatic lipase related protein 1)
- APOE (apolipoprotein E)
- LIPF (lipase F, gastric type)
- MGLL (monoglyceride lipase)
- DGAT1 (diacylglycerol O-acyltransferase 1)
- SLC27A1 (solute carrier family 27 member 1)
- CEL (carboxyl ester lipase)
- PNLIPRP2 (pancreatic lipase related protein 2 (gene/pseudogene))
- PNPLA3 (patatin like domain 3, 1-acylglycerol-3-phosphate O-acyltransferase)
- APOA1 (apolipoprotein A1)
- CETP (cholesteryl ester transfer protein)
- CPT1A (carnitine palmitoyltransferase 1A)
- LIPE (lipase E, hormone sensitive type)
- MTTP (microsomal triglyceride transfer protein)
- DGAT2 (diacylglycerol O-acyltransferase 2)
- P4HB (prolyl 4-hydroxylase subunit beta)
- LIPA (lipase A, lysosomal acid type)
- APOA5 (apolipoprotein A5)
- CPT1B (carnitine palmitoyltransferase 1B)
- CPT2 (carnitine palmitoyltransferase 2)
- LIPG (lipase G, endothelial type)
- MOGAT1 (monoacylglycerol O-acyltransferase 1)
- MOGAT3 (monoacylglycerol O-acyltransferase 3)

Link: http://www.hmdb.ca/metabolites/HMDB51397
